GO0005504 fatty acid binding
Homo sapiens, miEAA, miRWalk GO mature

microRNAs (27):
hsa-let-7b-5p, hsa-miR-106b-5p, hsa-miR-125b-5p, hsa-miR-128-3p, hsa-miR-138-5p, hsa-miR-153-3p, hsa-miR-155-5p, hsa-miR-183-5p, hsa-miR-197-3p, hsa-miR-24-3p, hsa-miR-26b-5p, hsa-miR-29c-3p, hsa-miR-331-3p, hsa-miR-335-5p, hsa-miR-34a-5p, hsa-miR-34b-5p, hsa-miR-34c-5p, hsa-miR-369-5p, hsa-miR-449a, hsa-miR-484, hsa-miR-615-3p, hsa-miR-629-5p, hsa-miR-7-5p, hsa-miR-765, hsa-miR-766-3p,
hsa-miR-92a-3p, hsa-miR-93-5p
